Organism: Bos taurus
Source: Gene Ontology annotations
Aspect: biological process
Evidence codes: IBA biological aspect of ancestor; IEA electronic annotation; ISS sequence or structural similarity

Genes annotated directly (5):
- SNAPC4 (small nuclear RNA activating complex polypeptide 4): involved in, IBA; IEA
- SNAPC3 (small nuclear RNA activating complex polypeptide 3): involved in, IBA
- ICE2 (interactor of little elongation complex ELL subunit 2): involved in, ISS; IBA
- G3X796: involved in, IBA
- ELL3 (elongation factor for RNA polymerase II 3): involved in, ISS; IBA

Genes annotated directly: involved in, IEA (5):
ELL, ELL2, ICE1, SNAPC5, ZC3H8

GO term: snRNA transcription by RNA polymerase II
The synthesis of small nuclear RNA (snRNA) from a DNA template by RNA Polymerase II (Pol II), originating at a Pol II promoter.
Identifier: GO:0042795
Synonyms: snRNA transcription from Pol II promoter; snRNA transcription from RNA polymerase II promoter
Parent terms: is a transcription by RNA polymerase II; is a snRNA transcription
